# replication fork processing

Organism: Candidozyma auris
Source: Gene Ontology annotations
Aspect: biological process
Evidence codes: IEA electronic annotation

The process in which a DNA replication fork that has stalled is restored to a functional state and replication is restarted. The stalling may be due to DNA damage, DNA secondary structure, bound proteins, dNTP shortage, or other causes.

Genes annotated directly: acts upstream of or within, IEA (9):
B9J08_000907, B9J08_000922, B9J08_001220, B9J08_001236, B9J08_001675, B9J08_002051, B9J08_004166, B9J08_004596, B9J08_005016

Further genes annotated to more specific terms (6):
B9J08_001222, B9J08_002675, B9J08_004463, B9J08_004693, B9J08_005259, RAD51

Identifier: GO:0031297
Synonyms: collapsed replication fork processing; recovery from replication fork arrest; recovery from replication fork stalling
Parent terms: is a DNA-templated DNA replication maintenance of fidelity
Child terms with annotated genes: replication fork reversal (1); stalled replication fork localization to nuclear periphery (5); mitotic recombination-dependent replication fork processing (9)
